Organism: Mus musculus (genes given as human orthologs)
Source: Harmonizome dataset MPO Gene-Phenotype Associations
Set type: phenotype
Association: gene-phenotype associations from phenotyping studies of knockout mice
Measurement: association by various assays depending on phenotype

Genes (45):
- CHUK (component of inhibitor of nuclear factor kappa B kinase complex)
- ROCK1 (Rho associated coiled-coil containing protein kinase 1)
- POU2F3 (POU class 2 homeobox 3)
- KRT14 (keratin 14)
- FGFR2 (fibroblast growth factor receptor 2)
- TTC7A (tetratricopeptide repeat domain 7A)
- ILK (integrin linked kinase)
- RARG (retinoic acid receptor gamma)
- PLCD1 (phospholipase C delta 1)
- PTGS2 (prostaglandin-endoperoxide synthase 2)
- MAPK9 (mitogen-activated protein kinase 9)
- LRIG1 (leucine rich repeats and immunoglobulin like domains 1)
- ITGB5 (integrin subunit beta 5)
- MAP3K1 (mitogen-activated protein kinase kinase kinase 1)
- CYP27B1 (cytochrome P450 family 27 subfamily B member 1)
- SGPP1 (sphingosine-1-phosphate phosphatase 1)
- SYNE2 (spectrin repeat containing nuclear envelope protein 2)
- TP63 (tumor protein p63)
- ST14 (ST14 transmembrane serine protease matriptase)
- PTGS1 (prostaglandin-endoperoxide synthase 1)
- IKBKG (inhibitor of nuclear factor kappa B kinase regulatory subunit gamma)
- RIPK4 (receptor interacting serine/threonine kinase 4)
- KRT9 (keratin 9)
- MAPK8 (mitogen-activated protein kinase 8)
- RABGEF1 (RAB guanine nucleotide exchange factor 1)
- NFKBIA (NFKB inhibitor alpha)
- BDNF (brain derived neurotrophic factor)
- CDC42 (cell division cycle 42)
- CBS (cystathionine beta-synthase)
- RGN (regucalcin)
- HR (HR lysine demethylase and nuclear receptor corepressor)
- KDF1 (keratinocyte differentiation factor 1)
- SAV1 (salvador family WW domain containing protein 1)
- ITGB4 (integrin subunit beta 4)
- IRF6 (interferon regulatory factor 6)
- ABHD5 (abhydrolase domain containing 5, lysophosphatidic acid acyltransferase)
- LMNA (lamin A/C)
- RXRA (retinoid X receptor alpha)
- SFN (stratifin)
- DSC1 (desmocollin 1)
- PPARA (peroxisome proliferator activated receptor alpha)
- RASSF9 (Ras association domain family member 9)
- GRHL3 (grainyhead like transcription factor 3)
- PLEC (plectin)
- KRT6B (keratin 6B)

Set: abnormal keratinocyte morphology
any structural anomaly of the cells of the epidermis that produce keratin in the process of differentiating into the dead and fully keratinized cells of the stratum corneum (Mammalian Phenotype Ontology, MP_0002655)
Link: http://www.informatics.jax.org/searches/Phat.cgi?id=MP:0002655
